Organism: Homo sapiens
Source: Harmonizome dataset GeneRIF Biological Term Annotations
Set type: biological term
Association: gene-biological term associations from literature-supported statements describing functions of genes
Measurement: association by literature curation

Genes (7):
PHKA2, PRKAG2, PHKG2, GBE1, PYGM, AGL, PGM1

Set: glycogenosis
